# trim36

Organism: Homo sapiens
Source: Harmonizome dataset GeneRIF Biological Term Annotations
Set type: biological term
Association: gene-biological term associations from literature-supported statements describing functions of genes
Measurement: association by literature curation

tripartite motif containing 36. The protein encoded by this gene is a member of the tripartite motif (TRIM) family. The TRIM motif includes three zinc-binding domains, a RING, a B-box type 1 and a B-box type 2, and a coiled-coil region. Multiple alternatively spliced transcript variants that encode different protein isoforms have been described for this gene. [provided by RefSeq, Jul 2008] (NCBI Entrez Gene Database, 55521)

Genes (2):
CENPH, TRIM36
